microRNA set: ZSCAN29
Species: Homo sapiens
Database: miEAA, miRTarBase mature

microRNAs (65):
hsa-miR-1228-3p, hsa-miR-1273h-5p, hsa-miR-1295b-5p, hsa-miR-143-5p, hsa-miR-1470, hsa-miR-1827, hsa-miR-1910-3p, hsa-miR-1912-3p, hsa-miR-24-3p, hsa-miR-2682-5p, hsa-miR-30a-5p, hsa-miR-30b-3p, hsa-miR-30b-5p, hsa-miR-30c-1-3p, hsa-miR-30c-2-3p, hsa-miR-30c-5p, hsa-miR-30d-5p, hsa-miR-30e-5p, hsa-miR-3122, hsa-miR-342-3p, hsa-miR-34b-5p, hsa-miR-3612, hsa-miR-3689a-3p, hsa-miR-3689b-3p, hsa-miR-3689c,
hsa-miR-3714, hsa-miR-383-3p, hsa-miR-3913-5p, hsa-miR-4284, hsa-miR-4443, hsa-miR-449c-5p, hsa-miR-450a-1-3p, hsa-miR-4649-3p, hsa-miR-4667-3p, hsa-miR-4694-3p, hsa-miR-4736, hsa-miR-4802-5p, hsa-miR-5093, hsa-miR-5584-5p, hsa-miR-5681a, hsa-miR-5693, hsa-miR-605-3p, hsa-miR-642a-5p, hsa-miR-6499-3p, hsa-miR-650, hsa-miR-6511a-5p, hsa-miR-6513-5p, hsa-miR-657, hsa-miR-665, hsa-miR-6731-5p,
hsa-miR-6734-3p, hsa-miR-6776-5p, hsa-miR-6779-5p, hsa-miR-6780a-5p, hsa-miR-6788-5p, hsa-miR-6808-5p, hsa-miR-6878-5p, hsa-miR-6893-5p, hsa-miR-7160-5p, hsa-miR-769-5p, hsa-miR-7977, hsa-miR-8085, hsa-miR-873-5p, hsa-miR-887-5p, hsa-miR-940
